Organism: Homo sapiens
Source: GeneSigDB
Tissue: Breast
Study organism: Human
Platform: affy_HG-U95Av2
Source paper: PMID 15073102, Table2b1

Genes (3):
- CDC42BPA (CDC42 binding protein kinase alpha)
- GNAZ (G protein subunit alpha z)
- MTDH (metadherin)

Signature: Breast_Glinsky04_3genes_ERnegSurvival
Table 2 Gene expression signatures predicting survival of breast cancer patients with estrogen receptor-negative tumors
